Endothelial progenitor cell, Umbilical cord blood
Homo sapiens, CellMarker 2.0

Cell Ontology: CL:0002619
Papers: Isolation of Foreign Material-Free Endothelial Progenitor Cells Using CD31 Aptamer and Therapeutic Application for Ischemic Injury. PloS one 2015 (PMID 26148001)
Tissue: Umbilical cord blood
Condition: normal

Marker genes (1):
- PECAM1 (platelet and endothelial cell adhesion molecule 1): reported as CD31; experiment (PMID 26148001)
